Organism: Saccharomyces cerevisiae S288C
Source: Saccharomyces Genome Database phenotype annotations

Genes whose perturbation gives this phenotype (10):
- DFG5 (putative mannan endo-1,6-alpha-mannosidase): null, systematic mutation set PMID:25775513
- DSF2 (Dsf2p): null, systematic mutation set PMID:25775513
- NUP170 (Nup170p): null, systematic mutation set PMID:25775513
- LCL1 (Lcl1p): null, systematic mutation set PMID:25775513
- SUR1 (mannosylinositol phosphorylceramide synthase catalytic subunit SUR1): null, systematic mutation set PMID:25775513
- RPL21B (60S ribosomal protein eL21 RPL21B): null, systematic mutation set PMID:25775513
- PIB2 (Pib2p): null, systematic mutation set PMID:25775513
- RTS1 (protein phosphatase 2A regulatory subunit RTS1): null, systematic mutation set PMID:25775513
- CSG2 (mannosylinositol phosphorylceramide synthase regulatory subunit): null, systematic mutation set PMID:25775513
- NBP2 (adaptor protein NBP2): null, systematic mutation set PMID:25775513

Phenotype: resistance to chemicals: increased (poacic acid)
Parent terms: is a resistance to chemicals: increased
